Factor: ZNF404 (zinc finger protein 404)
Species: Homo sapiens
Database: GTRD 20.06
Method: at least one ChIP-seq meta-cluster of the factor in the promoter, -1000 to +100 bp from the transcription start site

Bound genes (30):
AC005393.1, AC103925.1, AC135050.5, AC135457.1, ACER3, AL022334.2, ALDOA, CROCCP3, ENSG00000254929, ENSG00000267321, FES, HEBP2, IGSF21, KAT8, KLHDC9, LINC01235, MED21, Metazoa_SRP, MTFMT, MTO1, NCKAP1L, NOL6, PFAS, RND1, RPS20P17,
RRN3P1, STAT6, TRIM15, TTC1, Y_RNA
